# GNAI3

Organism: Homo sapiens
Source: miEAA, NPInter mature

microRNAs (7):
hsa-miR-3120-3p, hsa-miR-3194-5p, hsa-miR-1202, hsa-miR-377-3p, hsa-miR-3180-3p, hsa-miR-2115-3p, hsa-miR-3136-5p
